Organism: Homo sapiens
Source: DisGeNET, all sources
Class: Finding

Score 0.3 or more (6):
RET, ARVCF, COMT, MED12, BACE2, MIR369

Score 0.1 to 0.3 (6):
- IHH (Indian hedgehog signaling molecule)
- NUP98 (nucleoporin 98 and 96 precursor)
- POLR2F (RNA polymerase II, I and III subunit F)
- DENND3 (DENN domain containing 3)
- NCLN (nicalin)
- TBATA (thymus, brain and testes associated)

Disease: HIRSCHSPRUNG DISEASE, SUSCEPTIBILITY TO, 1
UMLS: C3888239
